positive regulation of ERK1 and ERK2 cascade via TNFSF11-mediated signaling (GO:0071848)
Mus musculus, miEAA, GO Annotations indirect mature

microRNAs (8):
- mmu-miR-329-3p
- mmu-miR-362-3p
- mmu-miR-466f-3p
- mmu-miR-466g
- mmu-miR-466i-3p
- mmu-miR-466m-3p
- mmu-miR-466o-3p
- mmu-miR-705
